# ZNF211 (zinc finger protein 211)

Organism: Homo sapiens
Source: ChEA3 tissue library, innate immunity
Content: genes co-expressed with the factor in samples of this tissue

Co-expressed genes (300):
WASHC2C CTD-2666L21.1 FNDC7 PTP4A2P1 YTHDF3 MRPS31P2 WASHC2A TRIM75 CREBRF SNAPC1 LATS2 ANKRD31 TNFRSF10D ATP6V1C1 HNRNPCP1 GOLGA6A RP11-35N6.6 C1orf116 RPS15AP36 RP11-2C24.5 GAGE10 OOSP1 RRAGC NUTM2F NPY1R
PPM1D MYH2 PCF11 SNX16 DNAJC27 GET4 SIRT1 RPSAP44 CDKL4 KRTAP5-1 SLC25A31 RP11-104H15.12 TUFT1 NAALAD2 MRPS15P1 TRIM64EP HPX OVGP1 HMGB1P20 POLR2A DNAJA1 STAG1 PCDH19 AFF4 HSFY3P
GHC-602D8.2 C2orf66 MAGEB17 TRIM64 WNT11 LRRC66 CCDC17 TPTE2 YTHDF1 GOLGA6B HSD11B2 CEP162 IKZF5 FNIP1 TMEM81 KLHL15 IRS4 ELOVL4 LVRN CHD2 BAAT POU1F1 BEND3P3 RP11-175I6.1 RP11-849F2.7
PIWIL2 RP11-589C21.2 CFAP53 CUL3 SLC25A52 ANKRD26P1 GARIN1A NPIPB7 THAP1 AC073052.1 SOST SSXP10 CNTF SRD5A2 INTS2 RPSAP52 KLHL24 TSC1 PYY HAO2 AC006486.9 SLU7 OVOL3 VN1R67P TIGD3
SNIP1 PP2D1 TBC1D15 YTHDC1 SPDYA LGR5 GAL3ST1 ZKSCAN8P2 ZBTB11 PLK2 COX11P1 MAFG TGM4 IL31 GJC2 PLA2G12B CYP2U1 NOAZFP GUCY2C RP11-213G2.3 OIT3 AP000648.6 DLX2 RIOK3 HOXC13
UCP1 GDF9 AURKC EIF3A RCHY1 RP11-15H20.8 RP11-407N17.3 ZNF878 HELQ TINCR LIN52 TEKT1 GRIN2C DDX3X DNAJC8 CYCSP32 CTRB2 PPM1AP1 AC010731.4 RPL23AP80 OR2H2 SCML1 SPART ATG3 RMND5A
AC018804.6 RRN3 TTC36 MYH1 ADAM5 OLFM5P ATG14 KRT18P17 MAP3K19 HSPA4 RNASEH1P1 ZBTB2 DADB-110M10.7 XXBAC-BPG32J3.19 TPRX2 GRTP1 MARK2P6 TTC41P HRK SLC25A20P1 MAGEA6 SLC6A13 KRT8P11 FGF18 ERAS
SAFB2 WDR20 ZKSCAN8P1 CRY1 DAMA-236L13.19 BTN1A1 DNAH10 CFAP20 CTB-134H23.2 OPALIN NPIPB6 IMPG1 GAST SBNO1 RSPH4A RP11-358N4.6 ZNF622 ATXN1L S100A14 RP11-428P16.2 SPPL3 FLCN SPTY2D1 TRIAP1 BEST2
ATF4P4 ZNF721 UBQLNL GPR62 LRRC70 GPR75-ASB3 BHLHA15 TNXB RP11-287D1.3 OR6E1P TBCAP3 AOC2 RAB21 TNFRSF10B AQP10 AC017104.4 BPTF NPM1P5 TAF7 RP11-61N20.3 GPRC5C DCAF4L2 ARL5AP3 HSPH1 LAMP2
CEP85L B3GNT4 PKD1L3 IP6K1 PAXBP1 ZNF654 SMG1P2 FBXW7 EVPLL LMTK2 RP11-40H19.1 CTC-429C10.7 FGF2 ZNF322 CIART AMPD1 DNAJA1P6 CKAP2P1 RP11-313I2.7 PARD6G RP11-296L22.7 SENP3-EIF4A1 MAP1LC3B ENTPD3 CAMSAP3
TAF3 IQCJ-SCHIP1 TET3 METTL21C ZBTB40 HGD TOP1 VN1R13P RP11-11A9.1 MEX3C NPIPB9 KCTD8 ASH1L RAB7A VXN HNRNPM ALX1 OR5AU1 HSPA6 CCNT2 RP11-779O18.2 BCRP3 JPH1 TAF5 KRTAP5-2
MIER3 KANSL1 ODF4 TRIP11 GP5 RP11-29H23.5 PSPC1 PAPOLG NPM1P39 SOCS5 KANSL1L YOD1 CEP95 CFAP210 RP11-50D9.4 CPEB4 RP11-241I20.4 FOXD4 GPN2 AP001331.1 LY6G6D ZC3H18 SON KIAA0753 ALDH8A1
